Gigantism
Homo sapiens, Harmonizome dataset DisGeNET Gene-Disease Associations

Link: https://www.disgenet.org/browser/0/1/0/C0017547
Set type: disease
Association: gene-disease associations curated from genetic association studies
Measurement: genetic association by data aggregation from genome-wide association and other genetic association studies

Genes (16):
- IGF2 (insulin like growth factor 2)
- GPRC5C (G protein-coupled receptor class C group 5 member C)
- STMN1 (stathmin 1)
- DMD (dystrophin)
- IGSF1 (immunoglobulin superfamily member 1)
- HMGA2 (high mobility group AT-hook 2)
- GPR101 (G protein-coupled receptor 101)
- AIP (AHR interacting HSP90 co-chaperone)
- IGF1 (insulin like growth factor 1)
- PRL (prolactin)
- GH1 (growth hormone 1)
- GPRC5D (G protein-coupled receptor class C group 5 member D)
- GNAS (GNAS complex locus)
- GDF15 (growth differentiation factor 15)
- ANKRD26 (ankyrin repeat domain 26)
- SOCS2 (suppressor of cytokine signaling 2)
